GO term: paranodal junction maintenance
Species: Canis lupus familiaris
Database: Gene Ontology annotations
Description: The maintenance of a paranodal junction, a highly specialized cell-cell junction found in vertebrates, which forms between a neuron and a glial cell, and has structural similarity to Drosophila septate junctions. A paranodal junction flanks the node of Ranvier in myelinated nerve, electrically isolates the myelinated from unmyelinated nerve segments, and physically separates the voltage-gated sodium channels at the node from the cluster of potassium channels underneath the myelin sheath.
Identifier: GO:1990227
Synonyms: axoglial septate junction maintenance; paranodal axoglial junction maintenance; paranodal septate maintenance
Parent terms: is a cell-cell junction maintenance
Aspect: biological process
Evidence codes: IEA electronic annotation

Genes annotated directly (1):
- WHRN (whirlin): involved in, IEA
